Gene list: Retinitis pigmentosa-hearing loss-premature aging-short stature-facial dysmorphism syndrome ORPHA:494439
Species: Homo sapiens
Database: Enrichr library Orphanet Augmented 2021
Set type: genes associated with a disease
Resource: http://www.orphadata.org/

Genes (101):
- ADSL (adenylosuccinate lyase)
- AIRIM (AFG2 interacting ribosome maturation factor)
- ARHGEF39 (Rho guanine nucleotide exchange factor 39)
- AUNIP (aurora kinase A and ninein interacting protein)
- BLM (BLM RecQ like helicase)
- BRIX1 (biogenesis of ribosomes BRX1)
- BUB3 (BUB3 mitotic checkpoint protein)
- CCNF (cyclin F)
- CDCA3 (cell division cycle associated 3)
- CDT1 (chromatin licensing and DNA replication factor 1)
- CENPH (centromere protein H)
- CENPL (centromere protein L)
- CHAF1B (chromatin assembly factor 1 subunit B)
- CHEK1 (checkpoint kinase 1)
- CHRNA5 (cholinergic receptor nicotinic alpha 5 subunit)
- CLSPN (claspin)
- DBF4 (DBF4-CDC7 kinase regulatory subunit)
- DDX55 (DEAD-box helicase 55)
- DKC1 (dyskerin pseudouridine synthase 1)
- DTYMK (deoxythymidylate kinase)
- EFTUD2 (elongation factor Tu GTP binding domain containing 2)
- EME1 (essential meiotic structure-specific endonuclease 1)
- ERCC6L (ERCC excision repair 6 like DNA helicase)
- ESCO2 (establishment of sister chromatid cohesion N-acetyltransferase 2)
- EXOSC2 (exosome component 2)
- FANCD2 (FA complementation group D2)
- FANCI (FA complementation group I)
- FBXO5 (F-box protein 5)
- GART (phosphoribosylglycinamide formyltransferase, phosphoribosylglycinamide synthetase, phosphoribosylaminoimidazole synthetase)
- GINS1 (GINS complex subunit 1)
- GINS2 (GINS complex subunit 2)
- GINS3 (GINS complex subunit 3)
- GINS4 (GINS complex subunit 4)
- GTPBP4 (GTP binding protein 4)
- HAUS8 (HAUS augmin like complex subunit 8)
- HELLS (helicase, lymphoid specific)
- KIF18B (kinesin family member 18B)
- MAD2L1 (mitotic arrest deficient 2 like 1)
- MCM10 (minichromosome maintenance 10 replication initiation factor)
- MCM3 (minichromosome maintenance complex component 3)
- MCM4 (minichromosome maintenance complex component 4)
- MCM7 (minichromosome maintenance complex component 7)
- MCM8 (minichromosome maintenance 8 homologous recombination repair factor)
- MRTO4 (MRT4 homolog, ribosome maturation factor)
- MTBP (MDM2 binding protein)
- NAT10 (N-acetyltransferase 10)
- NCAPG2 (non-SMC condensin II complex subunit G2)
- NLE1 (notchless homolog 1)
- NOL11 (nucleolar protein 11)
- NOP56 (NOP56 ribonucleoprotein)
- NOP58 (NOP58 ribonucleoprotein)
- NPM1 (nucleophosmin 1)
- NUP107 (nucleoporin 107)
- NUP155 (nucleoporin 155)
- NUP85 (nucleoporin 85)
- NUP88 (nucleoporin 88)
- ORC1 (origin recognition complex subunit 1)
- PA2G4 (proliferation-associated 2G4)
- PCLAF (PCNA clamp associated factor)
- PFAS (phosphoribosylformylglycinamidine synthase)
- PGAM5 (PGAM family member 5, mitochondrial serine/threonine protein phosphatase)
- POLA2 (DNA polymerase alpha 2, accessory subunit)
- POLE (DNA polymerase epsilon, catalytic subunit)
- POLR1B (RNA polymerase I subunit B)
- POLR2D (RNA polymerase II subunit D)
- PPAT (phosphoribosyl pyrophosphate amidotransferase)
- PRIM1 (DNA primase subunit 1)
- PRPF4 (pre-mRNA splicing tri-snRNP complex factor PRPF4)
- RAN (RAN, member RAS oncogene family)
- RBMX (RNA binding motif protein X-linked)
- RFC2 (replication factor C subunit 2)
- RFC4 (replication factor C subunit 4)
- RFC5 (replication factor C subunit 5)
- RFWD3 (ring finger and WD repeat domain 3)
- RNASEH2A (ribonuclease H2 subunit A)
- RSL1D1 (ribosomal L1 domain containing 1)
- SAAL1 (serum amyloid A like 1)
- SET (SET nuclear proto-oncogene)
- SF3A3 (splicing factor 3a subunit 3)
- SF3B3 (splicing factor 3b subunit 3)
- SGO1 (shugoshin 1)
- SKA1 (spindle and kinetochore associated complex subunit 1)
- SNRPD1 (small nuclear ribonucleoprotein D1 polypeptide)
- SPC24 (SPC24 component of NDC80 kinetochore complex)
- SSBP1 (single stranded DNA binding protein 1)
- SUPT16H (SPT16 homolog, facilitates chromatin remodeling subunit)
- TCOF1 (treacle ribosome biogenesis factor 1)
- TIMELESS (timeless circadian regulator)
- TIPIN (TIMELESS interacting protein)
- TMPO (thymopoietin)
- TSR1 (TSR1 ribosome maturation factor)
- TTF2 (transcription termination factor 2)
- UHRF1 (ubiquitin like with PHD and ring finger domains 1)
- UMPS (uridine monophosphate synthetase)
- URB2 (URB2 ribosome biogenesis homolog)
- WDR12 (WD repeat domain 12)
- WDR3 (WD repeat domain 3)
- WDR43 (WD repeat domain 43)
- WDR62 (WD repeat domain 62)
- WDR76 (WD repeat domain 76)
- XPO5 (exportin 5)
